# RP11-255C15.3

Organism: Homo sapiens
Source: miEAA, NPInter mature

microRNAs (1):
hsa-miR-106a-3p
